Gene list: Kynurenine pathway and links to cell senescence
Species: Homo sapiens
Database: Harmonizome dataset WikiPathways Pathways 2024
Link: https://www.wikipathways.org/pathways/WP5044.html
Set type: pathway
Association: protein-pathway associations from curated pathways
Measurement: association by literature curation

Genes (24):
- AFMID (arylformamidase)
- IL1R2 (interleukin 1 receptor type 2)
- NOS1 (nitric oxide synthase 1)
- TP53 (tumor protein p53)
- CDKN1A (cyclin dependent kinase inhibitor 1A)
- IDO1 (indoleamine 2,3-dioxygenase 1)
- TLR4 (toll like receptor 4)
- IFNB1 (interferon beta 1)
- IFNG (interferon gamma)
- IDO2 (indoleamine 2,3-dioxygenase 2)
- ACMSD (aminocarboxymuconate semialdehyde decarboxylase)
- EIF2AK1 (eukaryotic translation initiation factor 2 alpha kinase 1)
- TDO2 (tryptophan 2,3-dioxygenase)
- AHR (aryl hydrocarbon receptor)
- EIF2AK4 (eukaryotic translation initiation factor 2 alpha kinase 4)
- CAT (catalase)
- KLF5 (KLF transcription factor 5)
- AADAT (aminoadipate aminotransferase)
- FOXO1 (forkhead box O1)
- HAAO (3-hydroxyanthranilate 3,4-dioxygenase)
- KMO (kynurenine 3-monooxygenase)
- KYNU (kynureninase)
- TNF (tumor necrosis factor)
- QPRT (quinolinate phosphoribosyltransferase)
